# follicle-stimulating hormone complex

Organism: Canis lupus familiaris
Source: Gene Ontology annotations
Aspect: cellular component
Evidence codes: IBA biological aspect of ancestor; IEA electronic annotation; ISS sequence or structural similarity

A gonadotrophic glycoprotein hormone secreted, in mammals, by the anterior pituitary gland; consists of alpha and beta subunits, the latter of which confers hormonal specificity.

Genes annotated directly (1):
- CGA (glycoprotein hormones, alpha polypeptide): part of, IBA; IEA; ISS

Identifier: GO:0016914
Synonyms: follicle stimulating hormone complex; FSH complex
Parent terms: is a pituitary gonadotropin complex
